Set: Carditis
Species: Homo sapiens
Database: Enrichr library DisGeNET
Set type: genes associated with a disease
Resource: https://www.disgenet.org

Genes (11):
- CRP (C-reactive protein)
- DCN (decorin)
- IL10 (interleukin 10)
- IL11 (interleukin 11)
- IL6 (interleukin 6)
- MBL2 (mannose binding lectin 2)
- SLC22A3 (solute carrier family 22 member 3)
- SLC22A4 (solute carrier family 22 member 4)
- SLC22A5 (solute carrier family 22 member 5)
- TLR2 (toll like receptor 2)
- TNF (tumor necrosis factor)
